Gene set: wipi2
Organism: Homo sapiens
Source: Harmonizome dataset GeneRIF Biological Term Annotations
Set type: biological term
Association: gene-biological term associations from literature-supported statements describing functions of genes
Measurement: association by literature curation
WD repeat domain, phosphoinositide interacting 2. WD40 repeat proteins are key components of many essential biologic functions. They regulate the assembly of multiprotein complexes by presenting a beta-propeller platform for simultaneous and reversible protein-protein interactions. Members of the WIPI subfamily of WD40 repeat proteins, such as WIPI2, have a 7-bladed propeller structure and contain a conserved motif for interaction with phospholipids (Proikas-Cezanne et al., 2004 [PubMed 15602573]).[supplied by OMIM, Mar 2008] (NCBI Entrez Gene Database, 26100)

Genes (3):
WIPI2, MAP1LC3A, WIPI1
